diaphragm development
Homo sapiens, Harmonizome dataset GO Biological Process Annotations

The progression of the diaphragm over time from its initial formation to the mature structure. The diaphragm is a skeletal muscle that is responsible for contraction and expansion of the lungs. (Gene Ontology, GO_0060539)

Link: http://amigo.geneontology.org/amigo/term/GO:0060539
Set type: biological process
Association: gene-biological process associations from curated gene annotations
Measurement: association by literature curation

Genes (9):
ASS1 BASP1 DISP1 FGFRL1 MNX1 MSC STRA6 TCF21 WT1
